# MORF4L1

Organism: Homo sapiens
Source: Harmonizome dataset Pathway Commons Protein-Protein Interactions
Set type: interacting protein
Association: protein-protein associations from low-throughput or high-throughput protein-protein interaction data
Measurement: association by data aggregation

mortality factor 4 like 1.  (NCBI Entrez Gene Database, 10933)

Genes (615):
ABCF1, ABCF3, ACIN1, ACTA1, ACTB, ACTG1, ACTL6A, ACTR1A, ACTR2, ACTR5, ACTR6, ACTR8, ADNP, AFG2A, AFG2B, AHNAK, ANAPC1, ANLN, ANXA7, AP1B1, AP3B1, APBB1IP, APEX1, API5, APP,
AQR, ARAP1, ARCN1, ARF4, ARF5, ARFGEF2, ARHGEF1, ARHGEF2, ARID1A, ATM, ATR, ATRX, AURKA, AURKB, BABAM1, BAZ1A, BCAS2, BCL7C, BCLAF1, BLM, BRCA1, BRCA2, BRD8, BRIX1, BTAF1,
BUB1, BUB1B, BUB3, BZW1, BZW2, CALM1, CAND1, CAPG, CAPZA1, CASTOR3P, CCNB1, CCNT1, CCT2, CCT3, CCT4, CCT5, CCT6A, CCT7, CCT8, CDC16, CDC23, CDC27, CDC5L, CDC73, CDK1,
CDK12, CDK3, CDK9, CDKN2AIP, CHD1L, CHD3, CHD4, CHD7, CHD8, CHEK1, CHERP, CKAP5, CLP1, CNOT1, COPA, COPB1, COPB2, COPG1, COPG2, COPS3, COPS5, COPS6, CPNE3, CPSF1, CPSF2,
CPSF3, CPSF4, CPSF7, CSE1L, CSK, CSTF3, CTNNA1, CTTN, CUL1, DCTN1, DCTN2, DDX1, DDX17, DDX19A, DDX19B, DDX21, DDX23, DDX39A, DDX39B, DDX3X, DDX41, DDX42, DDX46, DDX5, DEPDC7,
DHX15, DHX8, DHX9, DIAPH1, DIAPH3, DIDO1, DMAP1, DNAJA1, DNAJC13, DNM1L, DNM2, DOCK1, DOCK2, DPF2, DRG1, DSP, DYNC1H1, DYNC1LI2, DYSF, EAF1, EBNA1BP2, EEF1A1, EEF2, EEFSEC, EFTUD2,
EHD1, EHD4, EIF2S1, EIF2S2, EIF2S3, EIF3E, EIF3G, EIF3H, EIF3I, EIF3L, EIF4A1, EIF4A3, EIF4G2, EIF5B, ELAVL1, ENAH, EP300, EP400, EPC1, EPC2, EPPK1, EPS8L2, ERVK-19, ETF1, ETV6,
EXOC1, EXOC2, EXOC3, EXOC4, EXOC5, EXOC7, EXOSC10, EXOSC6, FANCI, FASN, FEN1, FERMT1, FHOD1, FIP1L1, FUBP1, FUS, FYTTD1, G3BP2, GATAD2A, GATAD2B, GCN1, GEMIN4, GNA14, GSDME, GSPT1,
GTF2I, GTF3C1, GTF3C2, GTF3C3, GTF3C4, GTPBP4, GULP1, H2AC1, H2AC12, H2AC13, H2AC14, H2AC19, H2AC20, H2AC21, H2AC25, H2AC4, H2AC6, H2AC7, H2AX, H2AZ1, H2AZ2, H2BC21, H4C6, HBS1L, HDAC1,
HDAC2, HDLBP, HELLS, HINFP, HIP1R, HIRA, HLTF, HNRNPA0, HNRNPA1, HNRNPA2B1, HNRNPA3, HNRNPAB, HNRNPC, HNRNPD, HNRNPF, HNRNPH1, HNRNPK, HNRNPM, HNRNPR, HNRNPU, HSP90AA1, HSP90AB1, HSP90B1, HSPA12A, HSPA1B,
HSPA1L, HSPA4, HSPA5, HSPA8, HSPB1, HSPD1, HTATSF1, IK, ILF2, ILF3, ILK, ING1, ING3, INO80, INO80B, INO80C, INO80E, INTS1, INTS12, INTS13, INTS3, IPO5, IPO9, IQGAP1, KAT5,
KAT8, KDM1A, KDM5A, KHDRBS1, KIF11, KIF21A, KIF27, KIF2C, KIF4A, KIFBP, KMT2D, KPNA1, KPNA2, KPNB1, KTI12, LDLRAP1, LIMS1, LMNA, LRRC40, LRRC47, LRWD1, LUC7L2, MAD1L1, MAGED2, MAP2K2,
MAP2K3, MAP2K7, MAP3K7, MATR3, MBD3, MBTD1, MCM2, MCM3, MCM4, MCM5, MCM6, MCM7, MDN1, MEAF6, MED4, METTL13, MLH1, MLKL, MORF4L2, MPG, MRE11, MRFAP1, MRFAP1L1, MRGBP, MSH2,
MSH6, MTA2, MVP, MYH9, MYO15B, NACC1, NBN, NCAPD2, NCAPG, NCAPH, NCOR1, NCOR2, NDC80, NELFB, NELFCD, NFIC, NFRKB, NIBAN2, NIPBL, NOLC1, NONO, NR2C2, NR2F2, NR2F6, NRF1,
NSF, NSUN5, NUCLEOLIN, NUDC, NUF2, NUP153, NUP155, NUP37, OLA1, ORC2, ORC3, OXSR1, PABPC1, PABPN1, PAK1, PAK4, PALB2, PARP4, PARVA, PARVB, PAXIP1, PBRM1, PCBP2, PCF11, PDCD6IP,
PDLIM7, PELP1, PFKM, PFKP, PHF12, PHGDH, PICALM, PIK3R4, PKN2, PKP3, PLEC, PLK1, PLRG1, PLSCR4, PNN, POGZ, POLD1, POLE, POLR1C, POLR2A, POLR2E, PPP1CA, PPP2R1A, PPP2R1B, PRKAG1,
PRKDC, PRPF19, PRPF40A, PRPF6, PRPF8, PSMC1, PSMC2, PSMC3, PSMC4, PSMC5, PSMC6, PSMD1, PSMD11, PSMD12, PSMD13, PSMD2, PSMD3, PTBP1, PUF60, PUM2, PURA, PWP1, RACGAP1, RAD18, RAD21,
RAD50, RAD51, RAE1, RALY, RANBP2, RANGAP1, RB1, RBBP5, RBBP7, RBM10, RBM14, RBM15, RBM17, RBM39, RBM4, RBM45, RBMX, RBP2, RCOR1, RFC2, RFC3, RFC4, RFC5, RIF1, RING1,
RIOK1, RNF2, ROCK2, RPL12, RPL13, RPL19, RPL22, RPL23A, RPL3, RPL31, RPL36, RPL4, RPL7A, RPL8, RPLP0, RPS14, RPS18, RPS19, RPS25, RPS27A, RPS3, RPS6KA4, RPS6KB2, RSL1D1, RTCB,
RUVBL1, RUVBL2, SART1, SCYL2, SEC23B, SEC31B, SEH1L, SEPTIN7, SEPTIN9, SETX, SF3A1, SF3A3, SF3B1, SF3B2, SF3B3, SF3B4, SFPQ, SHOC2, SHROOM3, SIN3A, SIN3B, SMARCA2, SMARCA5, SMARCAD1, SMARCB1,
SMARCC1, SMARCC2, SMARCD1, SMARCE1, SMC1A, SMC2, SMC3, SMC4, SMCHD1, SMN2, SND1, SNRNP200, SNRNP40, SNRNP70, SNRPB2, SNRPD3, SNUPN, SNW1, SPTAN1, SPTBN1, SQSTM1, SRCAP, SRP19, SRP54, SRP68,
SRP72, SRRM1, SRRM2, SRSF1, SRSF11, SRSF2, SRSF3, SRSF5, SRSF6, SRSF7, STAG1, SUGT1, SUPV3L1, SYMPK, SYNCRIP, TAB1, TAB2, TAF12, TAF9, TAOK1, TARDBP, TBL1XR1, TCF3, TCP1, TFPT,
THOC1, THOC2, THRAP3, TIAL1, TLN1, TMPO, TOX4, TRAP1, TRIM28, TRIP12, TRIP13, TRRAP, TRUB1, TSG101, TTK, TUBA1A, TUBA3E, TUBA4A, TUBB, TUBB1, TUBB2A, TUBB3, TUBB4B, TUBG1, TUBGCP2,
TUBGCP3, TUFM, TULP3, TWF1, U2AF1, U2AF2, U2SURP, UBA5, UBC, UBE2M, UBE2N, UBE2Q1, UBL4A, UCHL5, UNC45A, UPF1, UPF2, USP39, USP48, VASP, VIM, VPS33B, VPS72, VRK1, WAPL,
WDR18, WDR33, WDR5, WIZ, XPO6, XRCC6, XRN2, YBX3, YEATS4, YTHDC2, YY1, ZBTB35, ZNF326, ZNF638, ZNHIT1

Link: http://www.ncbi.nlm.nih.gov/gene/10933
